GO term: peptidyl-dipeptidase activity
Species: Canis lupus familiaris
Database: Gene Ontology annotations
Description: Catalysis of the release of C-terminal dipeptides from a polypeptide chain.
Identifier: GO:0008241
Parent terms: is a exopeptidase activity
Aspect: molecular function
Evidence codes: IBA biological aspect of ancestor; IEA electronic annotation

Genes annotated directly (2):
- ACE2 (angiotensin converting enzyme 2): enables, IEA
- ACE (angiotensin I converting enzyme): enables, IEA; IBA
